GO term: pyrroline-5-carboxylate reductase activity
Species: Schizosaccharomyces pombe
Database: Gene Ontology annotations
Description: Catalysis of the reaction: L-proline + NADP+ = 1-pyrroline-5-carboxylate + NADPH + H+.
Identifier: GO:0004735
Parent terms: is a oxidoreductase activity, acting on the CH-NH group of donors, NAD or NADP as acceptor
Aspect: molecular function
Evidence codes: IBA biological aspect of ancestor; IEA electronic annotation

Genes annotated directly (1):
- pro3 (delta-1-pyrroline-5-carboxylate reductase): enables, IEA; IBA
